Cbx7 (chromobox 7)
Mus musculus, TransmiR v3, ChIP-seq

Level 1: binding at a predicted promoter (176):
mmu-mir-101c, mmu-mir-107, mmu-mir-10a, mmu-mir-12181, mmu-mir-12194, mmu-mir-12200, mmu-mir-12201, mmu-mir-12203, mmu-mir-12205, mmu-mir-1231, mmu-mir-124-2, mmu-mir-124b, mmu-mir-128-2, mmu-mir-129b, mmu-mir-132, mmu-mir-17, mmu-mir-187, mmu-mir-18a, mmu-mir-1900, mmu-mir-1901, mmu-mir-1902, mmu-mir-1911, mmu-mir-1932, mmu-mir-196a-1, mmu-mir-196b,
mmu-mir-19a, mmu-mir-19b-1, mmu-mir-203b, mmu-mir-20a, mmu-mir-212, mmu-mir-218-1, mmu-mir-21c, mmu-mir-297a-2, mmu-mir-297a-3, mmu-mir-297a-4, mmu-mir-297b, mmu-mir-297c, mmu-mir-3086, mmu-mir-3087, mmu-mir-3092, mmu-mir-3102, mmu-mir-3105, mmu-mir-322, mmu-mir-330, mmu-mir-331, mmu-mir-335, mmu-mir-342, mmu-mir-3473c, mmu-mir-3475, mmu-mir-351,
mmu-mir-383, mmu-mir-455, mmu-mir-466a, mmu-mir-466b-1, mmu-mir-466b-2, mmu-mir-466b-3, mmu-mir-466b-4, mmu-mir-466b-5, mmu-mir-466b-6, mmu-mir-466b-7, mmu-mir-466b-8, mmu-mir-466c-1, mmu-mir-466c-2, mmu-mir-466c-3, mmu-mir-466d, mmu-mir-466e, mmu-mir-466f-1, mmu-mir-466f-2, mmu-mir-466f-3, mmu-mir-466g, mmu-mir-466h, mmu-mir-466l, mmu-mir-466m, mmu-mir-466n, mmu-mir-466o,
mmu-mir-466p, mmu-mir-467a-1, mmu-mir-467a-10, mmu-mir-467a-2, mmu-mir-467a-3, mmu-mir-467a-4, mmu-mir-467a-5, mmu-mir-467a-6, mmu-mir-467a-7, mmu-mir-467a-8, mmu-mir-467a-9, mmu-mir-467b, mmu-mir-467c, mmu-mir-467d, mmu-mir-467e, mmu-mir-483, mmu-mir-486a, mmu-mir-488, mmu-mir-503, mmu-mir-504, mmu-mir-5120, mmu-mir-5126, mmu-mir-5129, mmu-mir-5131, mmu-mir-5135,
mmu-mir-615, mmu-mir-6236, mmu-mir-6241, mmu-mir-6335, mmu-mir-6352, mmu-mir-6369, mmu-mir-6374, mmu-mir-6384, mmu-mir-6387, mmu-mir-6392, mmu-mir-6402, mmu-mir-6546, mmu-mir-669a-1, mmu-mir-669a-10, mmu-mir-669a-11, mmu-mir-669a-12, mmu-mir-669a-2, mmu-mir-669a-3, mmu-mir-669a-4, mmu-mir-669a-5, mmu-mir-669a-6, mmu-mir-669a-7, mmu-mir-669a-8, mmu-mir-669a-9, mmu-mir-669b,
mmu-mir-669c, mmu-mir-669d, mmu-mir-669d-2, mmu-mir-669e, mmu-mir-669f, mmu-mir-669g, mmu-mir-669h, mmu-mir-669i, mmu-mir-669j, mmu-mir-669k, mmu-mir-669l, mmu-mir-669m-1, mmu-mir-669m-2, mmu-mir-669o, mmu-mir-669p-1, mmu-mir-669p-2, mmu-mir-6896, mmu-mir-690, mmu-mir-692-2, mmu-mir-6941, mmu-mir-6944, mmu-mir-6976, mmu-mir-6990, mmu-mir-6991, mmu-mir-6995,
mmu-mir-6996, mmu-mir-7010, mmu-mir-7021, mmu-mir-7025, mmu-mir-7031, mmu-mir-7040, mmu-mir-7047, mmu-mir-7093, mmu-mir-717, mmu-mir-721, mmu-mir-7224, mmu-mir-7225, mmu-mir-7239, mmu-mir-7240, mmu-mir-7663, mmu-mir-7687, mmu-mir-7b, mmu-mir-8108, mmu-mir-8109, mmu-mir-8111, mmu-mir-9-2, mmu-mir-92a-1, mmu-mir-9718, mmu-mir-9b-1, mmu-mir-9b-2,
mmu-mir-9b-3

Level 2: binding at a promoter supported by high-throughput data (136):
mmu-let-7b mmu-let-7c-2 mmu-mir-10b mmu-mir-1191b mmu-mir-1199 mmu-mir-1224 mmu-mir-124-1 mmu-mir-124-3 mmu-mir-1247 mmu-mir-1249 mmu-mir-1264 mmu-mir-129-1 mmu-mir-1298 mmu-mir-133a-2 mmu-mir-135a-1 mmu-mir-135b mmu-mir-137 mmu-mir-139 mmu-mir-146a mmu-mir-149 mmu-mir-151 mmu-mir-155 mmu-mir-181c mmu-mir-181d mmu-mir-1843a
mmu-mir-188 mmu-mir-1895 mmu-mir-1903 mmu-mir-1912 mmu-mir-1927 mmu-mir-193a mmu-mir-193b mmu-mir-1942 mmu-mir-1948 mmu-mir-1962 mmu-mir-1966 mmu-mir-1a-1 mmu-mir-203 mmu-mir-218-2 mmu-mir-219a-2 mmu-mir-21b mmu-mir-26a-1 mmu-mir-3067 mmu-mir-3075 mmu-mir-3078 mmu-mir-3081 mmu-mir-3093 mmu-mir-3095 mmu-mir-31 mmu-mir-3104
mmu-mir-3106 mmu-mir-3108 mmu-mir-3109 mmu-mir-326 mmu-mir-338 mmu-mir-340 mmu-mir-346 mmu-mir-3472 mmu-mir-3473f mmu-mir-34b mmu-mir-34c mmu-mir-3552 mmu-mir-362 mmu-mir-365-1 mmu-mir-375 mmu-mir-378a mmu-mir-3967 mmu-mir-448 mmu-mir-449a mmu-mir-449b mmu-mir-449c mmu-mir-466q mmu-mir-489 mmu-mir-490 mmu-mir-500
mmu-mir-501 mmu-mir-5046 mmu-mir-5101 mmu-mir-5130 mmu-mir-532 mmu-mir-551b mmu-mir-5616 mmu-mir-5624 mmu-mir-5709 mmu-mir-5710 mmu-mir-574 mmu-mir-592 mmu-mir-6336 mmu-mir-6368 mmu-mir-6394 mmu-mir-6399 mmu-mir-6403 mmu-mir-6405 mmu-mir-653 mmu-mir-6538 mmu-mir-672 mmu-mir-6901 mmu-mir-6906 mmu-mir-691 mmu-mir-6917
mmu-mir-6919 mmu-mir-6934 mmu-mir-6939 mmu-mir-694 mmu-mir-6950 mmu-mir-6964 mmu-mir-6973b mmu-mir-701 mmu-mir-7032 mmu-mir-7041 mmu-mir-7044 mmu-mir-7050 mmu-mir-7056 mmu-mir-7057 mmu-mir-708 mmu-mir-7080 mmu-mir-7117 mmu-mir-7212 mmu-mir-7213 mmu-mir-7231 mmu-mir-7243 mmu-mir-763 mmu-mir-764 mmu-mir-7659 mmu-mir-7a-2
mmu-mir-8095 mmu-mir-8097 mmu-mir-8100 mmu-mir-8104 mmu-mir-8106 mmu-mir-8116 mmu-mir-873a mmu-mir-876 mmu-mir-879 mmu-mir-9-1 mmu-mir-9-3
